Transcription factor: Tbx21 (T-box 21) (part 2 of 4)
Species: Mus musculus
Database: UniBind robust binding sites
Method: ChIP-seq peaks with a well-placed motif match, within 1000 bases of a transcription start site; from most of the collection's experiments

Genes with a site, most supported first, continued:
Fcf1 Arel1 Mlh3 Acyp1 Tmed10 Gm47819 Fos Jdp2 Gm47863 Flvcr2 Ttll5 Erg28 Ift43 Vash1 Angel1 Irf2bpl Gstz1 Pomt2 Ism2 Sptlc2 Slirp ENSMUSG00000079036 Snw1 Adck1 Gm5655
Gtf2a1 Sel1l Galc Gm47439 Kcnk10 Spata7 Zc3h14 Eml5 Foxn3 Gm47177 ENSMUSG00000114190 1700064M15Rik Gm47196 Efcab11 Tdp1 Kcnk13 Nrde2 Gm10433 Gm48296 Calm1 Ttc7b Ppp4r3a D130020L05Rik Tc2n Trip11
ENSMUSG00000093579 Atxn3 Rin3 Lgmn Golga5 ENSMUSG00000095174 Itpk1 Lyset Moap1 Ubr7 Gm20604 Gon7 Gm28051 Otub2 Ddx24 Ifi27 Dicer1 Gm47648 Gm47650 Glrx5 ENSMUSG00000113722 Atg2b Gskip Papola Vrk1
ENSMUSG00000091762 Gm16084 Gm15208 Ccdc85c ENSMUSG00000097847 Cyp46a1 Yy1 Gm34220 Slc25a29 Mir345 Wars1 Wdr25 Begain Ppp2r5c Dync1h1 Gm35558 Wdr20 Mok 4921507G05Rik Gm26912 Zfp839 Tecpr2 Cinp Gm48405 Ankrd9
Traf3 Cdc42bpb Eif5 Gm48248 Trmt61a Coa8 Bag5 Klc1 Zfyve21 Xrcc3 Atp5mj Mir203 Kif26a Tmem179 Adss1 Siva1 Akt1 Clba1 Cdca4 Gpr132 Jag2 Nudt14 ENSMUSG00000097476 Btbd6 Brf1
9230104M06Rik Pacs2 Tedc1 Ighv14-3 ENSMUSG00000102524 ENSMUSG00000105438 ENSMUSG00000102888 Ighv1-12 ENSMUSG00000104422 ENSMUSG00000103395 ENSMUSG00000102315 Ighv1-47 Ighv8-4 ENSMUSG00000094787 ENSMUSG00000102313 ENSMUSG00000102332 ENSMUSG00000095519 Ighv1-67 ENSMUSG00000106601 Ighv1-74 ENSMUSG00000094689 Ighv1-82 ENSMUSG00000096150 Zfp386 Esyt2
Gm48079 Ncapg2 D430020J02Rik Ptprn2 Cdca7l Dnah11 Sp4 Sp8 ENSMUSG00000096107 2810429I04Rik Gdi2 Tasor2 Asb13 Net1 ENSMUSG00000053499 Gm35413 Klf6 Pitrm1 Pfkp Wdr37 Gm48374 Idi1 Gm48574 Gtpbp4 Larp4b
ENSMUSG00000097009 Mtr Actn2 Heatr1 Lgals8 Ero1b Gng4 B3galnt2 Tbce Gm48017 Ggps1 Arid4b Psma2 Mrpl32 AW209491 Sugct Mplkip Cdk13 Rala ENSMUSG00000113528 Yae1d1 Gm48778 Vps41 Stard3nl Gm42683
Gm18131 Elmo1 Trim27 Zscan12 Zkscan3 Zscan26 Nkapl H2ac13 H2bc13 ENSMUSG00000105014 H4c11 H4c12 H2ac15 H2bc15 H1f5 H4c17 ENSMUSG00000105256 H4c18 ENSMUSG00000106440 Zfp184 Gm11280 Prss16 Gm11290 Gm11292 H2bc12
H2ac12 ENSMUSG00000104608 H4c9 H2bc11 H2ac11 ENSMUSG00000105433 Abt1 C230035I16Rik H4c8 Gm11335 H3c8 H3c7 H3c6 H2bc8 H2ac8 ENSMUSG00000104771 H2bc7 H2ac7 ENSMUSG00000105924 H4c4 H2bc6 H1f4 ENSMUSG00000080741 Hfe H1f2
H3c3 H2ac5-ps ENSMUSG00000106595 H2bc3 H4c1 H3c1 Scgn Carmil1 Gm22013 ENSMUSG00000085603 Ripor2 BC005537 Acot13 Tdp2 D130043K22Rik Aldh5a1 ENSMUSG00000086448 Mrs2 Cdkal1 Uqcrfs1 Dusp22 Exoc2 ENSMUSG00000056257 A530084C06Rik ENSMUSG00000087276
Gmds ENSMUSG00000113965 Wrnip1 D930007J09Rik Serpinb6b Serpinb9 Ripk1 Serpinb6a Tubb2a Tubb2b Gm15908 Prpf4b ENSMUSG00000113170 1700011B04Rik Cdyl Rpp40 Gm48746 ENSMUSG00000114708 Nrn1 ENSMUSG00000114329 Gm29458 Gm47751 Rreb1 Ssr1 Riok1
Cage1 Dsp ENSMUSG00000103789 Snrnp48 Txndc5 Bloc1s5 Gm47400 Slc35b3 ENSMUSG00000096932 Gm47061 Tfap2a Gcnt2 ENSMUSG00000114662 Pak1ip1 A730081D07Rik Elovl2 Smim13 Nedd9 Gm26877 Tbc1d7 Ranbp9 Mcur1 Cd83 Gm33195 Jarid2
Dtnbp1 Mylip 5033430I15Rik Atxn1 Rbm24 Fam8a1 Nhlrc1 Tpmt Kdm1b Dek ENSMUSG00000114681 Zfp169 ENSMUSG00000053181 ENSMUSG00000097375 Gm37238 ENSMUSG00000095214 Ptpdc1 Fam120a Wnk2 Ninj1 Card19 Fgd3 Bicd2 Ippk Iars1
Fbxw17 Spin1 Gm32834 Shc3 Cks2 Secisbp2 Sema4d Gadd45g ENSMUSG00000113399 Auh Sptlc1 Drd1 Sfxn1 Gm48623 Thoc3 4833439L19Rik Higd2a Nop16 Cltb Faf2 Rnf44 Sncb Uimc1 Zfp346 Rab24
Lman2 F12 Grk6 Dbn1 Pdlim7 Ddx41 ENSMUSG00000114633 Fam193b Tmed9 Caml Ddx46 B230219D22Rik Txndc15 Pcbd2 Macroh2a1 Slc25a48 Smad5 ENSMUSG00000098614 ENSMUSG00000098732 ENSMUSG00000098328 Klhl3 Hnrnpa0 1700066J03Rik Idnk Gm48295
Ubqln1 Gkap1 Kif27 Qng1 ENSMUSG00000021557 ENSMUSG00000114526 Naa35 Golm1 Tut7 ENSMUSG00000114354 Dapk1 Ctla2a Gm49391 Platr25 ENSMUSG00000096098 Gm47586 ENSMUSG00000089854 Gm47588 Fancc Ptch1 Ercc6l2 Slc35d2 Zfp367 Gm47513 Habp4
Cdc14b 1810034E14Rik Prxl2c Ctsl Cdk20 ENSMUSG00000113696 Slc71a2 Zfp712 ENSMUSG00000114516 Zfp708 Zfp759 Zfp455 Zfp457 Zfp595 Gm17039 Gm28044 Zfp953 Zfp456 Gm28041 Zfp459 Zfp874a Gm38307 Zfp874b Zfp58 Zfp87
Gm26965 Zfp748 9430065F17Rik Zfp729b Zfp729a ENSMUSG00000114923 Zfp493 Zfp273 Fastkd3 Mtrr Tent4a ENSMUSG00000113790 Ube2ql1 Ice1 Ndufs6 Mrpl36 Lpcat1 Clptm1l Slc12a7 Nkd2 Trip13 Brd9 Tppp Gm15912 Cep72
Exoc3 Ahrr Pdcd6 Sdha Ccdc127 Zfp72 Gm47469 Erap1 Cast Ell2 ENSMUSG00000114125 Rhobtb3 Gpr150 Arsk Skic3 Mctp1 Slf1 2210408I21Rik Arb2a Nr2f1os Arrdc3 ENSMUSG00000089827 ENSMUSG00000114554 9330111N05Rik Gm4211
Polr3g Mblac2 Cetn3 ENSMUSG00000097793 Tmem161b A230107N01Rik Ccnh Rasa1 Cox7c Hapln1 ENSMUSG00000089940 Tmem167 Xrcc4 Rps23 Atg10 Ssbp2 Zcchc9 Msh3 Dhfr Ankrd34b Fam151b Gm4814 Cmya5 Tent2 Homer1
Jmy Scamp1 Ap3b1 Gm9776 Gm32351 Tbca Wdr41 Zbed3 Aggf1 F2rl1 F2r ENSMUSG00000113631 Iqgap2 Sv2c ENSMUSG00000100475 Poc5 Gm48138 Hmgcr Gm48575 Gcnt4 Gfm2 Nsa2 Hexb Enc1 Gm47577
Arhgef28 Ankra2 Utp15 Btf3 Gm9828 Fcho2 Tnpo1 Mccc2 Gtf2h2 Rad17 ENSMUSG00000052293 ENSMUSG00000078941 Ccdc125 Kdg4 Slc30a5 Gm41043 Srek1 Erbin Nln Sgtb Trappc13 Trim23 Shld3 Ppwd1 Cenpk
Adamts6 Rgs7bp Rnf180 ENSMUSG00000042590 Dimt1 Kif2a 3830408C21Rik Smim15 Ercc8 Ndufaf2 Elovl7 Depdc1b ENSMUSG00000090358 Pde4d Mir1904 Plk2 Gm48533 Gm15288 Mier3 Gm15287 Gm15326 Ankrd55 Gm48876 Slc38a9 Mtrex
Dhx29 Ccno Mcidas Mir449c Cdc20b Fst Gm47040 Mocs2 Itga2 Gm47776 Pelo Gm10734 Emb Gm17509 Hcn1 Nnt ENSMUSG00000116207 Paip1 4833420G17Rik Tmem267 3110070M22Rik Gm48300 Zbtb35 Gm16741 ENSMUSG00000072723
Gm26661 Flnb Abhd6 Rpp14 Pdhb Kctd6 Gm48603 Cep15 Gm49355 Atxn7 Psmd6 Slc4a7 Lrrc3b B230110C06Rik Oxsm Gm47794 Ngly1 Top2b Gm48163 Thrb Nr1d2 Rpl15 Nkiras1 Ube2e1 Ube2e2
Rtraf Gng2 Saysd1 Kcnk5 Nudt13 Ecd Fam149b ENSMUSG00000114937 Dnajc9 Mrps16 Anxa7 Ppp3cb 1810062O18Rik Usp54 ENSMUSG00000099966 Pofut4 Chchd1 ENSMUSG00000097577 Zswim8 Vcl Ap3m1 Adk Kat6b Dusp13b Samd8
Vdac2 Comtd1 A430057M04Rik Polr3a Rps24 Gm26660 Zmiz1 Gm47920 Ppif Slmap Dennd6a Appl1 Il17rd Arhgef3 Tasor Dcp1a Tkt Prkcd Rft1 Sfmbt1 Stimate Nek4 Glt8d1 Spcs1 Pbrm1
Gnl3 Nisch Sh3bp5 Ankrd28 ENSMUSG00000088487 Dph3 Oxnad1 Ncoa4 Ogdhl Ercc6 ENSMUSG00000115523 Arhgap22 Mapk8 Glud1 Shld2 Bmpr1a Gm17110 Wapl ENSMUSG00000115007 Gm49032 Ccser2 Ghitm Tspan14 Prxl2a Gm17173
Gm49180 Gm15765 Ero1a Styx Gnpnat1 ENSMUSG00000115275 Ddhd1 Mir5131 Cdkn3 Cnih1 Gm48933 Gmfb ENSMUSG00000115100 Samd4 Wdhd1 Socs4 Gm49150 Mapk1ip1l ENSMUSG00000114977 Lgals3 Dlgap5 Fbxo34 Gm49004 Atg14 Ktn1
Tmem260 Naa30 Parp2 Rpph1 Osgep Apex1 Gm49342 Pnp Pnp2 Mettl17 Zfp219 Gm49086 Hnrnpc Mettl3 Trav10d Trav6n-6 Dad1 Abhd4 Oxa1l Mrpl52 ENSMUSG00000096030 Lrp10 ENSMUSG00000115767 Prmt5 Haus4
Psmb5 ENSMUSG00000040840 Homez Ppp1r3e Pabpn1 Slc22a17 Ngdn ENSMUSG00000100162 Thtpa Jph4 Dhrs4 Carmil3 Dcaf11 ENSMUSG00000053588 Emc9 Rnf31 Psme2 Ipo4 Tm9sf1 Gm49747 Mdp1 Tinf2 Gm49067 Rabggta Ripk3
Cbln3 Khnyn Sdr39u1 Gm24118 Gzmb ENSMUSG00000114820 Atp12a Mphosph8 Btf3-ps18 Pspc1 2410022M11Rik Gjb2 Cryl1 Ift88 Eef1akmt1 1700039M10Rik Xpo4 Lats2 Gm49361 Sap18 Mir3077 Zdhhc20 Fgf9 Rcbtb1 Cab39l
Setdb2 Spata13 Mipep Mipepos Tnfrsf19 Sacs Kpna3 Spryd7 Trim13 Dleu2 ENSMUSG00000097997 ENSMUSG00000098626 ENSMUSG00000102151 Rnaseh2b Fam124a Wdfy2 Mir8098 ENSMUSG00000084465 Ctsb Fdft1 Xkr6 Pinx1 Kif13b Fzd3 Zfp395
Gm48449 Pbk Esco2 Ccdc25 Ptk2b Trim35 1700001G11Rik ENSMUSG00000057913 Ppp2r2a Ebf2 Kctd9 Cdca2 Dock5 R3hcc1 Chmp7 Tnfrsf10b Rhobtb2 Bin3 Ccar2 Pdlim2 Ppp3cc Gm4240 Slc39a14 Polr3d Mir320
Bmp1 Lgi3 Nudt18 Fhip2b Dmtn Xpo7 Mlnr-ps Fndc3a Gm49293 Cysltr2 Rcbtb2 Rb1 Itm2b Med4 Sucla2 Lrch1 Rubcnl Lrrc63 Lcp1 ENSMUSG00000089733 Zc3h13 Slc25a30 Tpt1 Gm4285 Gtf2f2
Gpalpp1 Nufip1 Tsc22d1 Serp2 Ccdc122 Lacc1 Dnajc15 Akap11 Dgkh Rgcc Naa16 Mtrf1 Kbtbd7 Kbtbd6 Wbp4 Elf1 Sugt1 Cnmd Diaph3 Tdrd3 Bora Mzt1 Klf5 Klf12 Lmo7
ENSMUSG00000053821 Gm34589 Gm34643 ENSMUSG00000114980 Fbxl3 Scel Slain1 ENSMUSG00000093192 Obi1 Rbm26 Ndfip2 Spry2 Gpc5 Tgds ENSMUSG00000077661 Cldn10 Dzip1 Dnajc3 Mbnl2 Rap2a Ipo5 Farp1 Stk24 Gm33299 Dock9
Ubac2 ENSMUSG00000102112 Tm9sf2 ENSMUSG00000085615 Clybl Pcca Ggact 4930594M22Rik Gm54621 Tmtc4 Selenop Fbxo4 Oxct1 ENSMUSG00000087221 Rictor Wdr70 Nup155 Cplane1 Nipbl Lmbrd2 Skp2 Spef2 Prlr Dnajc21 Rai14
4930556M19Rik Tars1 Npr3 Sub1 Mtmr12 Golph3 1810049J17Rik Drosha 6030458C11Rik Gm5468 Myo10 Retreg1 Mir7212 Zfp622 Ank Otulin Otulinl ENSMUSG00000115641 Gm26416 Dap Ropn1l Gm49208 Cct5 Atpsckmt Mtdh
Laptm4b Matn2 Stk3 Osr2 Polr2k ENSMUSG00000115715 Gm34150 Ankrd46 Pabpc1 Gm49262 Ywhaz Gm34529 Zfp706 Gm26766 Rrm2b ENSMUSG00000115249 Ubr5 Gm49312 Gm8705 Klf10 Azin1 Gm49077 Atp6v1c1 Fzd6 ENSMUSG00000097875
Lrp12 Oxr1 Emc2 Gm10373 Gm25093 Eny2 Nudcd1 Ebag9 Sybu Trps1 Mir1907 Eif3h Utp23 Rad21 Med30 Taf2 Mtbp Mrpl13 Sntb1 Zhx2 Derl1 Tbc1d31 9130401M01Rik Atad2 Ntaq1
Fbxo32 Gm15943 Fam91a1 Tmem65 Tyw2 Rnf139 Gm49356 Ndufb9 Tatdn1 Mtss1 Sqle Washc5 Nsmce2 Gm36677 Trib1 Gm19510 Gm7708 Gm2682 ENSMUSG00000097493 ENSMUSG00000116498 Gm37947 Pvt1 ENSMUSG00000098998 ENSMUSG00000098308 ENSMUSG00000115862
Cyrib Asap1 Efr3a Dnaaf11 Phf20l1 Sla Ndrg1 ENSMUSG00000091412 Zfat ENSMUSG00000093387 Peg13 Trappc9 Ago2 ENSMUSG00000115693 Dennd3 ENSMUSG00000099958 Ptp4a3 Arc Them6 Zfp41 Rhpn1 Mafa Zc3h3 Mroh6 Naprt
Eef1d Tigd5 Gfus Zfp707 ENSMUSG00000116120 Ccdc166 Sack1h Iqank1 Scrib Puf60 Plec Smpd5 Gpaa1 Cyc1 Hsf1 Bop1 Dgat1 Catsperq Fbxl6 Slc52a2 Adck5 Cpsf1 Kifc2 Zftraf1 Ppp1r16a
Gpt Lrrc14 Recql4 Lrrc24 C030006K11Rik Arhgap39 Zfp251 Zfp7 Gm49527 Commd5 Zfp647 Rbfox2 Apol8 Myh9 Txn2 Foxred2 Eif3d Cacng2 ENSMUSG00000092375 Ift27 Gm49694 Ncf4 Gm26329 Kctd17 Il2rb
Gm36738 Card10 Cdc42ep1 Sh3bp1 Gm49510 ENSMUSG00000084864 Pdxp Nol12 Triobp H1f0 Gm49544 Gcat Eif3l Micall1 Polr2f 1700088E04Rik Gm10863 Pick1 Gm49486 Pla2g6 Maff Tmem184b Kdelr3 Ddx17 Tomm22
Josd1 Sun2 Gm16576 Dnal4 Nptxr Cbx6 Npcd Apobec3 ENSMUSG00000116125 Gm24204 Syngr1 Tab1 Mgat3 Mief1 Atf4 Rps19bp1 Grap2 Tnrc6b Gm49512 Adsl Sgsm3 Slc25a17 Xpnpep3 St13 Rbx1
Ep300 ENSMUSG00000080527 Zc3h7b Tef Tob2 Gm49476 Aco2 Phf5a Polr3h Xrcc6 Desi1 Snu13 Ccdc134 Srebf2 Tnfrsf13c Cenpm Smdt1 Naga Ndufa6 Gm20324 Tcf20 Serhl Rrp7a Poldip3 Rnu12
Arfgap3 ENSMUSG00000075511 Pacsin2 Ttll1 Bik Mcat Tspo Ttll12 Sult4a1 Pnpla3 Mir6392 Samm50 Rtl6 Phf21b Nup50 5031439G07Rik Atxn10 Wnt7b Ppara Cdpf1 Gtse1 Trmu Gm49548 Celsr1 Gramd4
Cerk ENSMUSG00000086424 Tbc1d22a Brd1 Zbed4 Creld2 Alg12 Pim3 Panx2 Trabd 1810021B22Rik Tubgcp6 Hdac10 Mapk12 Mapk11 Plxnb2 Ppp6r2 Sbf1 Ncaph2 Lmf2 Sco2 C230037L18Rik Shank3 ENSMUSG00000118456 Rabl2
Gxylt1 Yaf2 Zcrb1 Pphln1 Prickle1 ENSMUSG00000116190 Pus7l Irak4 Twf1 Tmem117 Gm49173 Scaf11 Slc38a1 Slc38a2 Gm38144 ENSMUSG00000095638 Pced1b Rpap3 Rapgef3 Hdac7 Tmem106c Pfkm Asb8 Ccdc184 Zfp641
1700031M16Rik Kansl2 Ccnt1 ENSMUSG00000091050 Cacnb3 Ddx23 Rnd1 Arf3 Wnt10b Ddn Prkag1 Gm49437 ENSMUSG00000116506 Rhebl1 Gm49442 Lmbr1l Tuba1b ENSMUSG00000116223 Tuba1a Gm49450 Tuba1c Prph Troap Gm34284 C1ql4
Dnajc22 Mcrs1 1700120C14Rik Prpf40b Fmnl3 Tmbim6 Nckap5l Bcdin3d Racgap1 Smarcd1 Gm17349 ENSMUSG00000115938 Cox14 Gm16537 Cers5 Lima1 Gm49494 Larp4 ENSMUSG00000100084 Dip2b ENSMUSG00000116182 Tmt1a Slc11a2 Gm5475 Letmd1
ENSMUSG00000097827 Csrnp2 Tfcp2 Pou6f1 Gm49492 Bin2 I730030J21Rik Slc4a8 Scn8a Acvrl1 Acvr1b Tamalin A330009N23Rik Nr4a1 Gm49499 Krt86 Eif4b Zfp740 Rarg Slc61a1 Espl1 Gm49479 Pfdn5 Myg1 Sp1
Prr13 Pcbp2 Map3k12 ENSMUSG00000052414 Atf7 Atp5mc2 Mir688 Calcoco1 Hoxc10 Hoxc5 D930007P13Rik Cbx5 Copz1 Zfp385a Itga5 Pde1b Zfp263 Zfp174 Zfp597 Naa60 Gm20695 Trap1 Crebbp Adcy9 Pam16
Coro7 Dnaja3 Hmox2 Cdip1 Ubald1 Mgrn1 Nudt16l1 Gm16861 Rogdi Glyr1 Ubn1 Nagpa Alg1 ENSMUSG00000087168 Gm41414 Mettl22 Abat Carhsp1 Usp7 Hapstr1 Dexi Clec16a ENSMUSG00000087384 Socs1 Prm1
Rmi2 ENSMUSG00000093897 Litaf Snn ENSMUSG00000076258 Zc3h7a Rsl1d1 2610020C07Rik Snx29 Parn A930007A09Rik Rrn3 Ntan1 ENSMUSG00000099314 Nde1 Gm15868 Cep20 Abcc1 Ube2v2 Mzt2 Spidr Pkp2 Yars2 Dnm1l Fgd4
Spag6l Top3b Ppm1f Mapk1 Ppil2 2610318N02Rik Mir130b Mir301b Ccdc116 Ydjc Rimbp3 Hic2 Gm49573 Tmem191 Snap29 Pi4ka Crkl Lztr1 Thap7 Gm49785 Smpd4 Ccdc74a Med15 Septin5 Klhl24
Yeats2 Map6d1 ENSMUSG00000116913 Parl Cyp2ab1 Abcc5 Eif2b5 Dvl3 Gm16618 Ap2m1 Vwa5b2 Gm49748 Alg3 Eef1akmt4 Eef1ece2 Ece2 Psmd2 Eif4g1 Fam131a Polr2h Thpo Magef1 Vps8 Map3k13 1300002E11Rik
Tmem41a Senp2 Igf2bp2 Tra2b Dnajb11 Tbccd1 Rfc4 ENSMUSG00000116733 Bcl6 Gm37419 Lpp AU015336 Il1rap Ccdc50 Opa1 4632428C04Rik Atp13a3 Tmem44 Xxylt1 ENSMUSG00000116946 Ppp1r2 Bdh1 Gm15743 Meltf Pigz
Gm49731 Ncbp2 Ncbp2as2 Senp5 Pak2 Nrros Wdr53 Fbxo45 Dynlt2b Pcyt1a ENSMUSG00000116957 Tfrc Tnk2 Fyttd1 Rubcn Lrch3 Iqcg Rpl35a Lmln Osbpl11 Zfp148 1700007L15Rik Heg1 Umps Gm15829
Kalrn Ccdc14 Hacd2 ENSMUSG00000116840 Sec22a Pdia5 Slc49a4 Hspbap1 Parp14 Parp9 Dtx3l Kpna1 ENSMUSG00000086324 Wdr5b Fam162a Mix23 Gm49662 Cd86 Iqcb1 Eaf2 Fbxo40 Rabl3 Gtf2e1 Ndufb4 Lrrc58
Gsk3b Cox17 ENSMUSG00000095464 Timmdc1 Poglut1 Tmem39a Arhgap31 B4galt4 Igsf11 Tigit Gm49734 Gm49735 Ccdc191 Qtrt2 Zdhhc23 Gramd1c Sidt1 Cfap44 Rmp64 Cd200r1 ENSMUSG00000062284 Cd200 Phldb2 Gm15638 Trat1
Ift57 Cd47 Bbx ENSMUSG00000022639 Cblb Alcam Nfkbiz Nxpe3 Cep97 Rpl24 Gm28037 Zbtb11 ENSMUSG00000102101 Pcnp Senp7 Tfg Tomm70a Tbc1d23 Filip1l Cmss1 Cldnd1 Arl6 4930547E14Rik Nsun3 Arl13b
4930453N24Rik Zfp654 Cggbp1 Chmp2b Gbe1 Rbm11 Samsn1 Nrip1 Gm30726 Gm30790 Usp25 E330011O21Rik Btg3 4930478L05Rik D16Ertd472e ENSMUSG00000084746 Mir155hg Mir155 Mrpl39 App Hemk2 Rwdd2b Usp16 Cct8 B130034C11Rik
Bach1 Tiam1 Gm49704 Sod1 Scaf4 Gm49708 Gm49709 Mis18a Urb1 Eva1c Cfap298 ENSMUSG00000116607 Synj1 Paxbp1 4931406G06Rik Ifnar2 Il10rb A930006K02Rik Gm49626 Gm49625 Ifnar1 Ifngr2 Tmem50b Donson Gm10785
Itsn1 Cryzl1 Atp5po ENSMUSG00000087190 Smim11 Rcan1 Setd4 Cbr1 Dop1b Sim2 Hlcs Pigp Ttc3 Vps26c 1600002D24Rik Pcp4 ENSMUSG00000116929 Mx2 Prdm15 C2cd2 Zbtb21 B230307C23Rik ENSMUSG00000097874 ENSMUSG00000116838 Tiam2
Tfb1m 1700102H20Rik 4930517M08Rik Arid1b Zdhhc14 Snx9 Serac1 Gtf2h5 Tulp4 Dynlt1a Dynlt1b Dynlt1c Dynlt1f Sytl3 Ezr Rsph3b Gm49719 Rnaset2b Gm49721 Mpc1 Sft2d1 4930506C21Rik Gm49987 T2 Pde10a
1700010I14Rik Qki Prkn Pacrg Agpat4 Gm24794 Map3k4 4732491K20Rik Acat2 Sod2 ENSMUSG00000085705 Tcte2 Afdn Gm49936 Dll1 Fam120b Tbp Chd1 Riok2 Gm53028 Ppp2r1a Gm49761 Zfp677 Zfp51 Gm49691
Zfp53 Gm50433 Zfp948 Zfp983 ENSMUSG00000117070 Zfp943 Zfp942 ENSMUSG00000098164 6330415G19Rik Zfp213 Zfp13 Gm7912 Bicdl2 Gm53023 Pkmyt1 Paqr4 Flywch1 Gm16275 Srrm2 Elob Prss41 Pdpk1 Amdhd2 Ccnf Abca3
Abca17 Eci1 E4f1 Pgp Caskin1 Rab26 ENSMUSG00000117423 Pkd1 Tsc2 Nthl1 Zfp598 Syngr3 Noxo1 Gfer Tbl3 Rps2 Snora64 Snora78 ENSMUSG00000090101 Hs3st6 Meiob Hagh Fahd1 Nme3 Mapk8ip3
Jpt2 Telo2 Clcn7 Uqcc4 Unkl Tsr3 Gnptg Ube2i Cacna1h Lmf1 4930541O19Rik Gm50312 Chtf18 Rpusd1 Haghl Ccdc78 Fbxl16 Wdr24 Jmjd8 Stub1 Wdr90 Pigq Capn15 1700022N22Rik Rab11fip3
Pgap6 Mrpl28 Axin1 Rgs11 Fam234a Neurl1b ENSMUSG00000118107 Dusp1 Ergic1 Atp6v0e Crebrf Bnip1 Gm17382 Kifc5b Phf1 Syngap1 Itpr3 Uqcc2 Tcp11 Gm50238 ENSMUSG00000066170 ENSMUSG00000097714 1700030A11Rik Kctd20 ENSMUSG00000117080
Stk38 Srsf3 Gm16196 Cdkn1a ENSMUSG00000117050 Cpne5 Ppil1 Gm50068 BC004004 Mtch1 Gm36199 ENSMUSG00000117575 Pim1 Gm26885 Tbc1d22b Tmem217 Tmem217b Gm28052 Cmtr1 Ccdc167 ENSMUSG00000117434 Btbd9 Gm50240 Gm50244 Glo1
ENSMUSG00000117786 Rsph1 Slc37a1 Pde9a Ndufv3 Cbs U2af1 Gm49999 Sik1 Hsf2bp Rrp1b Pdxk-ps Notch3 Ephx3 Brd4 Gm26549 Akap8 Akap8l Wiz ENSMUSG00000084600 Rasal3 Zfp871 ENSMUSG00000091968 Zfp799 Zfp952
Zfp763 Zfp563 Zfp81 Zfp101 Adamts10 H2-Q5 Mdc1 Dhx16 Abcf1 Gnl1 Prr3 ENSMUSG00000092368 H2-T23 H2-T22 Gm6034 H2-T10 ENSMUSG00000092277 2410017I17Rik H2-T7 ENSMUSG00000092374 Gm20447 ENSMUSG00000106106 Cenpq Mmut Cd2ap
Tnfrsf21 Enpp5 Enpp4 Clic5 Runx2 ENSMUSG00000073394 Cdc5l B230354K17Rik Spats1 Aars2 Slc35b2 Slc29a1 Gm25008 Mrpl14 Tmem63b Gtpbp2 Polh Xpo5 Polr1c Yipf3 Dlk2 Ttbk1 Dnph1 Srf Ptk7
Mrpl2 Klc4 Cul7 Mea1 Klhdc3 Ppp2r5d Cnpy3 Tbcc Ubr2 Mrps10 Taf8 Ccnd3 Gm20517 Bysl Med20 Usp49 Tomm6 Tomm6os Frs3 Gm21981 Tfeb Mdfi Treml2 Nfya Oard1
Rftn1 ENSMUSG00000117009 Dazl Plcl2 Tbc1d5 Satb1 ENSMUSG00000103753 Gm5094 Rab5a Kat2b Sgo1 Zfp119a Zfp959 Yju2 Gm16712 Stap2 Sh3gl1 Chaf1a Ubxn6 Tnfaip8l1 Mydgf Mir7b A230051N06Rik Fem1a Ticam1
Plin3 Ptprs Safb2 Safb Micos13 Lonp1 Ranbp3 Ndufa11 Vmac Nrtn Dus3l Rfx2 Mllt1 Clpp Gtf2f1 ENSMUSG00000109739 Khsrp Slc25a23 Dennd1c Cd70 Trip10 Vav1 Fbxl17 Fer A930002H24Rik
Pja2 Man2a1 Tmem232 Vapa Ralbp1 ENSMUSG00000117335 Ankrd12 Ndufv2 Washc1 Mtcl1 Gm49937 Rab12 Zbtb14 ENSMUSG00000117069 ENSMUSG00000073374 ENSMUSG00000117053 Tgif1 Gm49905 Emilin2 Smchd1 Ndc80 Mettl4-ps1 Spdya Spdyaos Wdr43
ENSMUSG00000117637 Ypel5 Lbh Lclat1 E330032C10Rik Galnt14 Ehd3 Xdh Gm49881 Memo1 Dpy30 Yipf4 Birc6 Ttc27 Fam98a Crim1 ENSMUSG00000117648 Fez2 Strn Heatr5b Gpatch11 Eif2ak2 Cebpzos Cebpz Ndufaf7
Cdc42ep3 Gm17315 Cyp1b1 Atl2 Hnrnpll Gm23125 Srsf7 Ttc39d Gemin6 Dhx57 Arhgef33 Gm10190 Sos1 ENSMUSG00000117375 Cdkl4 Thumpd2 Eml4 Cox7a2l Mta3 Haao Zfp36l2 Thada Dync2li1 Gm49969 Ppm1b
1110020A21Rik Prepl Camkmt Srbd1 Prkce Epas1 Rhoq Pigf Cript Socs5 Mcfd2 Ttc7 4833418N02Rik ENSMUSG00000117361 Epcam Msh6 Foxn2 Ppp1r21 Mettl4 2700099C18Rik Bambi Gm7400 Map3k8 4833419F23Rik Gm50096
Mtpap Gm50024 Svil Zfp438 ENSMUSG00000063087 Arhgap12 Kif5b ENSMUSG00000117519 Epc1 Mir1893 Gm28529 Rab18 Gm18763 Wac ENSMUSG00000117505 Thoc1 Rock1 Snrpd1 Abhd3 4930563E18Rik Mib1 Rbbp8 Gm50069 Cables1 ENSMUSG00000097440
Gprasp3 Rmc1 Npc1 Ttc39c Gm50063 Osbpl1a ENSMUSG00000117536 Kctd1 E430002N23Rik Trappc8 Rnf138 Garem1 Mapre2 ENSMUSG00000086287 Zfp35 Zfp24 Ino80c Galnt1 Rmp24 Rprd1a ENSMUSG00000095437 Slc39a6 Elp2 Mocos Tpgs2
AW554918 Pik3c3 Slc25a46 ENSMUSG00000092124 Ammecr1l Wdr33 Iws1 Map3k2 Ercc3 Wdr36 Mir6361 Stard4 Nrep Gm10549 Epb41l4aos Gm23639 Apc Gm10548 Fam13b Cdc25c ENSMUSG00000097755 Fam53c Kdm3b Reep2 Egr1
Etf1 Hspa9 Ctnna1 Lrrtm2 Sil1 Gm50149 Matr3 Paip2 Gm50163 Spata24 Gm50318 Dnajc18 Sting1 Ube2d2a ENSMUSG00000100320 ENSMUSG00000118358 ENSMUSG00000080529 Cystm1 Hbegf Ankhd1 Sra1 Slc35a4 Apbb3 Cd14 Tmco6
Ndufa2 Ik Hars1 Hars2 Zmat2 ENSMUSG00000065145 Taf7 Pcdhga5 Pcdhgb5 Pcdhgb6 ENSMUSG00000103081 Pcdhgc3 Pcdhgc5 Gm38182 Gm29994 Diaph1 Hdac3 Rell2 Pcdh1 Dele1 1700086O06Rik Rnf14 Gm23205 Gnpda1 Spry4
ENSMUSG00000118257 Nr3c1 Yipf5 Prelid2 Lars1 Rbm27 Gm4013 Tcerg1 Dcp2 Trim36 ENSMUSG00000103616 Pggt1b Ccdc112 ENSMUSG00000046487 Fem1c Tmed7 Eif1a Ap3s1 Atg12 Commd10 ENSMUSG00000117588 ENSMUSG00000093158 Gm49975 Dmxl1 Tnfaip8
Hsd17b4 Srfbp1 Snx2 Snx24 Cep120 Csnk1g3 Gm33732 Zfp608 Gm4221 Phax Aldh7a1 Gm50283 ENSMUSG00000118153 Lmnb1 Marchf3 C330018D20Rik Prrc1 Slc12a2 Isoc1 Gm4841 Dctn4 Rbm22 Synpo Rps14 Tcof1
Camk2a Hmgxb3 Slc26a2 ENSMUSG00000093026 Mir378a Arhgef37 Csnk1a1 Mir145a Pcyox1l Grpel2 1500015A07Rik Ablim3 Adrb2 Gm9949 Fbxo38 Spink10 Apcdd1 Gm50128 Txnl1 Wdr7 Fech Nars1 Gm50228 Oacyl Sec11c
Gm50119 Lman1 Ccbe1 Gm15958 Gnal Chmp1b Gm50169 Mppe1 Tubb6 Afg3l2 Prelid3a Spire1 Psmg2 Cep76 Seh1l Gm26910 Cep192 4930549G23Rik Ldlrad4 Rnmt Mims1 Mc5r ENSMUSG00000110211 Tcf4 Rab27b
4930503L19Rik Stard6 Mbd2 ENSMUSG00000065922 Mex3c Smad4 Elac1 Me2 Ska1 Cxxc1 Mbd1 Acaa2 ENSMUSG00000088689 Gm23119 ENSMUSG00000076229 ENSMUSG00000117754 Rpl17 Gm23301 Snord58b BC031181 Gm50313 Dym Smad7 Gm20544 Zbtb7c
ENSMUSG00000118294 Ier3ip1 ENSMUSG00000117732 Hdhd2 Katnal2 Pias2 Ark2n ENSMUSG00000056682 Pstpip2 Epg5 Setbp1 Pard6g Adnp2 Rbfa Naa12 Txnl4a Slc66a2 Ctdp1 Nfatc1 Atp9b Gm50292 Rpl21-ps8 Zfp236 Gm10524 ENSMUSG00000117888
4930445N18Rik Zfp516 Gm52988 Ptgr3 Zfp407 Dipk1c ENSMUSG00000089760 ENSMUSG00000089744 Timm21 Fbxo15 Socs6 Rttn Mir6359 Tmx3 Gm45871 Mrpl21 Ighmbp2 Cpt1a Ppp6r3 Lrp5 1810055G02Rik Gm36608 Kmt5b Chka ENSMUSG00000082848
Ndufs8 Unc93b1 ENSMUSG00000024869 Gm16312 Nudt8 4833408A19Rik Ndufv1 Ssh3 Kdm2a Syt12 Pcx Rce1 Top6bl Rbm4b Rbm14 Gm21992 Ccs Ccdc87 Actn3 Zdhhc24 Bbs1 Dpp3 Peli3 Gm54420 Brms1
LOC132660285 Yif1a Rab1b Klc2 ENSMUSG00000117710 Pacs1 Sf3b2 Gm50203 Eif1ad Banf1 Sart1 ENSMUSG00000117959 Drap1 AI837181 Fosl1 Ctsw Cfl1 Snx32 Ovol1 ENSMUSG00000117861 Ap5b1 Rnaseh2c Kat5 Sipa1 Znrd2
Gm50387 Scyl1 Malat1 Slc25a45 Tigd3 Cdc42ep2 Capn1 Syvn1 Mrpl49 Fau Znhit2 Tm7sf2 Vps51 Cdca5 Zfpl1 Sac3d1 Snx15 Arl2 Ppp2r5b Atg2a Ehd1 Gm14963 Cdc42bpg Gm50198 Men1
Sf1 ENSMUSG00000079467 Gm14965 Ccdc88b Prdx5 Trmt112 Esrra Catsperz Kcnk4 Gpr137 Bad Plcb3 Ppp1r14b Fkbp2 Fermt3 Macrod1 Cox8a Rcor2 Spindoc ENSMUSG00000099923 Zfta Rtn3 Atl3 Plaat5 Slc22a8
Slc3a2 Gm25855 Gm25894 ENSMUSG00000108414 Wdr74 Tmem223 Tmem179b Taf6l Polr2g Hnrnpul2 Ttc9c Bscl2 Ubxn1 Snora57 1810009A15Rik Mir5136 Gm49416 Ints5 Ganab B3gat3 Eml3 Rom1 Tut1 Eef1g Asrgl1
ENSMUSG00000024658 Incenp ENSMUSG00000118100 Gm50324 Fads1 Mir6993 ENSMUSG00000064032 Fen1 Tmem258 Myrf Dagla Lrrc10b Sdhaf2 Cpsf7 Tmem216 Ddb1 Tkfc Cd5 A430093F15Rik Cd6 Tmem109 Ccdc86 Gm336 Ms4a20 Ms4a7
Gm28935 Ms4a4b Ms4a6b ENSMUSG00000100529 Cblif Mrpl16 Patl1 ENSMUSG00000086213 Zfp91 Lpxn Gm44505 Tle4 Psat1 Cep78 C130060C02Rik Gnaq Vps13a ENSMUSG00000046388 ENSMUSG00000118126 Foxb2 Gm50277 Gcnt1 Ostf1 Nmrk1 Carnmt1
C730002L08Rik ENSMUSG00000118047 Zfand5 1110059E24Rik Abhd17b 2410080I02Rik Klf9 Apba1 Tjp2 Fxn Pabir1 Pip5k1b ENSMUSG00000117979 Dock8 Vldlr Pum3 Rfx3 D930032P07Rik Plpp6 Spata6l Cdc37l1 Ak3 Rcl1 Jak2 Insl6
Plgrkt Cd274 Ric1 A930007I19Rik Ermp1 Brd10 Gm50373 Ranbp6 Uhrf2 ENSMUSG00000114443 Sgms1 Sgms1os1 Rpl9-ps6 Minpp1 Gm54639 Papss2 Atad1 Pten Rnls Ankrd22 Stambpl1 Fas Ch25h Gm26902 Lipa
Ifit1 Ifit1bl2 Pank1 Kif20b Rpp30 Pcgf5 Hectd2 Fgfbp3 Btaf1 A330032B11Rik Marchf5 Cpeb3 Kif11 Exoc6 Cep55 ENSMUSG00000069554 Fra10ac1 Slc35g1 Noc3l Tbc1d12 Hells Pdlim1 Sorbs1 Aldh18a1 Gm27042
